Organism: Mus musculus
Source: Enrichr library Allen Brain Atlas
Set type: genes expressed above or below the brain average in a brain structure
Resource: http://www.brain-map.org/

Up-regulated or higher (301):
A2m, A4gnt, Ablim1, Acot2, Acsbg1, Adgrf2, Aff1, Ahr, Als2, AMELY, Ankrd53, Dao, Apex2, Appl2, Arap1, Arhgap31, Arhgap33, Arhgap5, Arl11, Asb2, Asph, Astn2, Atn1, Atp2a3, Atxn7l1,
B3galnt2, B3gnt5, Bdkrb1, Bhlha9, Boc, Btg1, C15ORF27, C1ORF21, C1ORF233, C3ORF58, C9ORF131, Ca4, Cadm3, Card6, Casq2, Catsper1, Cbln1, Cbln3, CCL3L3, Cd300a, Cd37, Cdc42ep4, Cdh15, Celsr1, Cep295nl,
Cep72, Cep76, Cercam, Chd7, Cherp, Chn2, Clec16a, Cnksr3, Col18a1, Coro2b, Creg1, Cxcr1, Cyth3, Dgkd, Dgkk, Dnajc3, Dnm3, Dpf3, Dusp10, Dusp5, En2, Erc1, Etv4, Exph5, Fabp2,
Fam107a, Fam107b, Fam117a, Fem1c, Fgf7, Foxa2, Foxh1, Foxp3, Foxp4, Frs2, Fshr, Gabra6, Galnt13, Gdf10, Gfm2, Gipc2, Git2, Gja5, Gng13, Gpr142, Gpr33, Gpr63, Gprc5c, Grid2, Grin2c,
Grm4, Hbegf, Hepacam, Hey2, Hif3a, Hipk2, Hk2, Hopx, Hsd11b1, Htr1b, Dap, Icmt, Iglon5, Il16, Il2rb, Impdh1, Inpp5b, Isx, Itpripl2, Kank2, Kcnc1, Kcnk1, Kcnk10, Kcnt1, KIAA0247,
KIAA2026, Kitl, Klk4, Lfng, Lgi4, Lgr4, Lgr6, Lhpp, Lhx1, Lin7a, Lnx2, LOC100507656, Lrrc18, Lrrc32, Lta, Ltbp2, Man2a2, Marchf4, Max, Mesp2, Metrn, Mmp24, Mmp25, Mnat1, MORC2,
Mpeg1, Mpp7, Mpzl1, Ms4a13, Mtus1, Mybpc3, Myod1, Naa30, Nat8b-ps, Nbr1, Neurod1, Nfatc4, Nfe2, Nfia, Nobox, Nrtn, Ntn1, Odf2, Opn3, Or51b6, Otog, P2ry6, Paqr6, Patl1, Pax3,
Pax6, Pcdhga8, Pcdhgc3, Pcgf2, Pcp2, Pcsk6, Pde5a, Pelp1, Pepd, Pex10, Phc2, Pim1, Pitpnm1, Piwil4, Pkp3, Pla2g2e, Pla2g2f, Plag1, Plekhg6, Plxdc1, Pogk, Pomc, Pon3, Pou5f1, Ppp6r2,
Prag1, Prdm16, Prex2, Prpf38b, Psd2, Pspc1, Ptch1, Ptpn22, Ptprb, Ptprm, Ptprr, Ptprz1, Pxk, Pycr1, Rab43, Rasal3, Rdh11, Reln, Rgl3, Rhod, Rnf19b, Rnf43, Rps6ka1, Rtel1, Rundc3b,
Selenom, Serpinb9, Ski, Slc16a11, Slc1a6, Slc20a2, Slc22a4, Slc25a18, Slc35c1, Slc4a4, Slc9a3, Slc9a5, Smarcd2, Smc1b, Snai1, Snai2, Sned1, Snrk, Sox14, Sox6, Sp7, Spatc1, Specc1, Sphk2, Srgap2,
St3gal2, St8sia2, Stap2, Stk17b, Stk36, Strc, Strn3, Syne1, Syvn1, Tbx10, Tcof1, Tex13a, Tex261, Them4, Timp4, Tjp2, Tmem109, Tmem145, Tmem154, Tmem174, Tmem177, Tmem234, Tmem41a, Tmem91, Tnc,
Tor3a, Trim3, Triobp, Trpc3, Ttll5, Ubn2, Ubox5, Unc13d, Unk, Vim, Vwa5b1, Wiz, Wnt3, Wscd2, Zbtb44, Zbtb46, Zfp219, Zfp36l1, Zfp488, Zfp687, Zfp82, Zfp846, Zhx3, Zic1, Zic2,
ZNF717

Down-regulated or lower (300):
Pcyox1, Begain, Bmpr2, Smurf1, Klhdc8a, Nxf1, Atp8b2, Ttll1, Wdr35, Tfcp2, Nrsn1, Rpl7a, Cacna2d1, Chd5, Kidins220, Cdh13, Rps11, Rars1, Srp72, Bin1, Cd200, Cct5, Hap1, Atxn7l3, Fscn1,
Necab2, Ccdc124, Ankrd11, Nicn1, Agpat4, Nxph1, Hectd2, Elavl2, Rps6, Enpp5, Psma7, Kdm5a, Atp13a2, Cspg5, Sart3, Nipal3, Nop56, Erh, Cops6, Mapk8ip3, Col6a2, Dhx9, Rnpep, Pafah1b2, Kif1a,
Wrnip1, Cstf2, Stard3nl, Ralyl, Cacnb3, Zwint, Hsph1, Olfm2, Prmt1, Cox19, Syngr3, Ica1l, Pcdh19, Ube2o, Vgf, HMP19, Dpysl2, Arhgef1, Usp29, Plekhb2, Nol6, Rpl27a, Ipo9, Fdps, Rtn3,
Pja1, Tsn, Ankrd10, Apc, Spin1, Prkacb, Cacna1b, Scoc, Thap4, Rab27b, Ly6h, Hk1, Grin3a, Cer1, Txndc5, Jam3, Ntpcr, Pfdn5, Shoc2, FAM127C, Elp3, Rpl8, Cmas, Pfn2, S100pbp,
Nfrkb, Rhob, Snurf, Scarb2, Hdac11, Zfyve16, Frat1, L1cam, Mmachc, Rasa1, Pgrmc1, Cpsf2, Akap11, Shc3, Stard4, Erlin1, Bhlhb9, Actr10, Cdkn2c, Ids, Pdlim7, Oscp1, Alg5, Keap1, Rab3c,
Rufy2, Cacna1h, Cpne6, Fam50a, Tcea2, Rpl15, Tro, Arf5, Uchl1, Tctn3, Gnb2, Galntl6, Nsfl1c, Tbc1d14, Rps8, Snapc1, Fbxo25, Ppia, Tubb2a, Fam171b, Stau2, Dbn1, Fto, Chrm3, Dbnl,
Ap2m1, Rpl10, Mycbp2, St8sia3, Atp6v1h, Eif3d, Ptprn, Sec61a2, Lrrc7, Eml2, Mtch1, Pam, Jpt1, Rgs4, Lmod3, Rps23, Rpl37a, Vcp, Ipo4, Creg2, Amfr, Reep5, Hsd17b11, Marcksl1, Hirip3,
Tor1aip2, Sod1, Sh3glb2, Chst1, Oaz1, Cox4i1, Prkar1b, Amotl1, Ppp1r1a, Zdbf2, Crtac1, Tsen34, Brd8, Carmil3, Tceal9, Csnk1e, Rasgrf2, Capn7, Akt1, Eipr1, Ylpm1, Rpl5, Stip1, Dynll1, Swi5,
Mest, Abcd1, Slc7a4, Btrc, Wdr6, Vstm2b, Drc3, Htt, Copg2, Matk, Cox7a2l, Cct7, Aurkaip1, Uqcrc1, Cab39, Atxn10, Ttc3, Rps28, Ddx39a, Trerf1, Sez6l2, Rcan2, Col16a1, Slc22a17, Oprl1,
Slc25a12, Ran, Tpd52l2, Tppp, Tdrd7, Enah, Tcaf1, Ube2n, Slc25a11, Lrp3, Trp53bp1, Psma6, Anapc5, Psmd1, Lbx1, Gan, Bex3, Sntg1, Snca, Prkar1a, Gng7, Wnt8a, Sgsm1, Pld3, Tmem179,
Flot2, Zbtb1, Tceal6, Ddhd1, Agl, Hdac3, Evl, Trim63, Csmd3, Exosc5, Gabra3, Rab2a, Paip2, Pcdh11x, Cdk9, Rpl23, H2az1, Tsc22d1, Usp11, Pip4p1, Slc6a7, Ube3a, Pcsk1n, Rps16, Fbxo3,
Rcn2, Gabrg3, Etnk1, Lta4h, Stx7, Atp6v1a, Mapk11, Sumo1, Stx16, Rpl6, Pink1, Chrna2, Anapc2, Mospd3, Vps35, Atp6ap1, Phf12, Wdr47, Gtpbp4, Nap1l2, Resp18, Map6d1, Ptp4a3, Stmn1, Ttc14

Gene list: r1 alar plate
